microRNA: mmu-miR-380-5p
Species: Mus musculus
Database: DIANA-TarBase v9

Targets supported by HITS-CLIP (16):
- Fchsd2 (FCH and double SH3 domains 2)
- Grhl1 (grainyhead like transcription factor 1)
- Ptpn21 (protein tyrosine phosphatase, non-receptor type 21)
- Wdhd1 (WD repeat and HMG-box DNA binding protein 1)
- Bltp2 (bridge-like lipid transfer protein family member 2)
- C1qbp (complement component 1, q subcomponent binding protein)
- Trio (triple functional domain (PTPRF interacting))
- Napg (N-ethylmaleimide sensitive fusion protein attachment protein gamma)
- Mepce (methylphosphate capping enzyme)
- Trp53inp1 (transformation related protein 53 inducible nuclear protein 1)
- Phlda3 (pleckstrin homology like domain, family A, member 3)
- Ywhah (tyrosine 3-monooxygenase/tryptophan 5-monooxygenase activation protein, eta polypeptide)
- Zfp292 (zinc finger protein 292)
- Qki (quaking, KH domain containing RNA binding)
- Anln (anillin, actin binding protein)
- Rasgrp1 (RAS guanyl releasing protein 1)
